Organism: Rattus norvegicus
Source: Gene Ontology annotations
Aspect: biological process
Evidence codes: IEA electronic annotation; IMP mutant phenotype; ISO sequence orthology; ISS sequence or structural similarity

Genes annotated directly (4):
- Adat3 (adenosine deaminase, tRNA-specific 3): involved in, ISS
- Foxg1 (forkhead box G1): acts upstream of or within, ISO
- Disc1 (DISC1 scaffold protein): involved in, IMP PMID:16299498
- Zmiz1 (zinc finger, MIZ-type containing 1): involved in, IEA; ISO

GO term: pyramidal neuron migration to cerebral cortex
The migration of a pyramidal neuron precursor from the ventricular zone to the correct layer of the cerebral cortex.
Identifier: GO:0021852
Parent terms: is a cerebral cortex radial glia-guided migration; is a radial glia-guided pyramidal neuron migration; part of pyramidal neuron development
